# regulation of motor neuron apoptotic process

Organism: Homo sapiens
Source: Gene Ontology annotations
Aspect: biological process
Evidence codes: IEA electronic annotation; ISS sequence or structural similarity

Any process that modulates the frequency, rate or extent of motor neuron apoptotic process.

Genes annotated directly (1):
- KCNB1 (potassium voltage-gated channel subfamily B member 1): involved in, ISS; IEA

Further genes annotated to more specific terms (3):
ZPR1, CRLF1, VPS54

Identifier: GO:2000671
Synonyms: regulation of motoneuron apoptosis
Parent terms: is a regulation of neuron apoptotic process
Regulates: regulates motor neuron apoptotic process
Child terms with annotated genes: negative regulation of motor neuron apoptotic process (3)
